Organism: Homo sapiens
Source: DrugCentral

Targets (7):
- NR3C1 (nuclear receptor subfamily 3 group C member 1): agonist; pIC50 7.2; nuclear hormone receptor
- HTR2A (5-hydroxytryptamine receptor 2A): pKi 8.854; gpcr
- NR3C2 (nuclear receptor subfamily 3 group C member 2): agonist; mechanism of action; pIC50 11; nuclear hormone receptor
- SERPINA6 (serpin family A member 6): pKi 7.65; secreted
- HTR2C (5-hydroxytryptamine receptor 2C): pKi 8.699; gpcr
- HTR2B (5-hydroxytryptamine receptor 2B): pKi 7.498; gpcr
- SHBG (sex hormone binding globulin): pKd 7.38; secreted

Compound: desoxycortone
